Organism: Homo sapiens
Source: Harmonizome
Gene-disease associations sourced from curated repositories, GWAS catalogues, animal models and the scientific literature

Intraductal Papillary-Mucinous Carcinoma, Invasive: CEACAM5
Disseminated Phaeohyphomycosis: CARD9
Adenylate Kinase Deficiency, Hemolytic Anemia Due To: AK1
Cardiovascular Disease+Pulmonary Disease: CYP1B1
Tn Syndrome: B3GLCT, C1GALT1, C1GALT1C1
Patent Ductus Arteriosus After Birth At Term: BPTF, PSMD12, PTCH1, SON
Congenital Myopathy With Myasthenic-Like Onset: RYR1
Non-Cirrhotic Portal Hypertension: SERPINA1
Childhood-Onset Spasticity With Hyperglycinemia: GLRX5
Malignant Childhood Central Nervous System Neoplasm: IFNA1, IFNA13, IFNB1
Contiguous Abcd1 Dxs1357E Deletion Syndrome: ABCD1, BCAP31
Alacrima, Congenital, Autosomal Recessive: AAAS
Dejerine-Sottas Syndrome, Autosomal Dominant: MPZ, PMP22
Conjunctival Melanosis: FGF2
Platelet Disorder, Familial, With Associated Myeloid Malignancy: ANKRD26, CDC25C, ETV6, RUNX1
Osteoma Cutis: ACVR1, GNAS, PTH, RUNX2
Hyposplenism: AIRE
Sarcomatosis: BNIP3, BNIP3L, EWSR1
  A sarcoma that results_in the formation of numerous sarcomas or located_in various parts of the body. (Human Disease Ontology, DOID_7615)
Succinyl-Coa:3-Oxoacid Coa Transferase Deficiency: OXCT1
Naxos Disease: DSC2, DSP, JUP, PKP2
Sulfocysteinuria: SUOX, UROD
Adult Pelizaeus-Merzbacher Disease: LMNB1, PLP1
Congenital Cutis Laxa: ALDH18A1, LOX
Bosley-Salih-Alorainy Syndrome: HOXA1
Fusariosis: ALB, RORC
  An opportunistic mycosis that involves localized or hematogenously disseminated fungal infection by Fusarium solani or Fusarium oxysporum. Skin lesions are seen in neutropenic patients, and indolent cellulitis or soft-tissue necrosis occur in immunocompromised patients at the site of trauma. (Human Disease Ontology, DOID_0050289)
Cervical C5/C6 Vertebrae Fusion: FGFR2, GDF3
Disseminated Fusariosis: SMUG1
Intestinal Adenocarcinoma Of The Stomach: EGFR, ERBB2
Congenital Muscular Hypertrophy-Cerebral Syndrome: BRD4, NIPBL, RAD21, SMC1A, SMC3
Autosomal Dominant Ichthyosis Vulgaris: FLG

Collection: DisGeNET Gene-Disease Associations
